Transcription factor: ZNF865 (zinc finger protein 865)
Species: Homo sapiens
Database: ChEA3 tissue library, heart
Content: genes co-expressed with the factor in samples of this tissue

Co-expressed genes (300):
ZNF358, USF2, RNF208, MRPL38, ATG4D, ZNF768, FIZ1, PTGES2, FBRSL1, MRPL12, SLC35A4, GTPBP6, FBXL15, MAF1, ATP5F1D, DPP7, BCL7B, ZNF784, IDH3G, TMEM109, AURKAIP1, FBXW5, THAP4, MIGA2, FBXW4,
PWWP2B, VEGFB, POMGNT2, COMTD1, MRPS18A, TMEM205, CLPP, DCXR, MPND, NDUFS8, EMC6, RPP25L, RAB11B, SLC6A8, CCDC106, PMPCA, TMEM201, NDUFA11, FASTK, NDUFB7, THRA, EEFSEC, A4GALT, ZER1, SLX9,
ACTR1B, MED25, CIAO2B, CUEDC1, PRADC1, ZNF524, DMAC2, MCRS1, DMPK, TUSC2, MRPL41, GSK3A, MAP1LC3A, ECHS1, MYPOP, CLTB, SPSB3, C16orf86, SIGIRR, EEF1A2, DOK7, MRPS24, SGTA, INTS11, ENTPD6,
THEM6, TMEM203, MRPL34, BORCS6, AIP, TLE5, SLC25A11, TOM1, ST3GAL3, SSNA1, HSF1, LAMTOR1, C6orf136, MARCHF9, NR1H2, UBL4A, DOHH, VPS28, GYPC, MRPL54, FLOT1, COX4I1, FAM3A, HACL2, REXO1,
NDUFB8, TESK1, TLE2, URM1, ZNF787, CCDC107, NDUFB11, BCKDK, PNPLA2, PREB, NDUFA13, BCAT2, NRTN, CTDSP1, RSAD1, TAFAZZIN, AGPAT2, CASKIN2, BSG, SDR39U1, TFEB, HDAC11, LRRC20, ACADS, R3HCC1,
ERCC1, CRAT, PRKACA, SRF, LSM10, PPDPF, ARAF, MAP2K7, HIGD2A, ATP5MC2, SLC39A3, SLC66A2, GPSM1, PPIF, DGCR6L, NUDT16L1, PCBP4, TBC1D25, CCND3, PROB1, GLI4, ECSIT, CYC1, LIN7B, ROGDI,
MACROD1, FPGS, PSMB10, MZT2B, ITPK1, ZBTB42, SERPINB6, CMC4, MCAT, SELENOO, COX6A2, ANAPC2, ZFTRAF1, SLC2A4RG, GAS2L1, RTL8C, HINT2, CIAO3, MRPL24, CENPB, PPP1R12C, CPTP, DNPEP, CHCHD10, NAXE,
RILP, BCS1L, ATP5MC1, MRPS26, NDUFA8, PLEKHF1, PAM16, FAM234A, SHARPIN, HPCAL1, POLR2J, SLC25A28, PNMT, PHF1, MRPL28, TMEM120A, INPP5J, VPS4A, PHETA1, ARHGEF10L, FAM50B, SNRNP25, FXYD1, ARRDC1, POLR2I,
HSPB2-C11orf52, MCRIP1, ANTKMT, ABHD14A, NDUFB10, F8A1, CUEDC2, HAX1, NUDT8, UBL7, CRIP2, VAMP2, PRR14, MBD3, FOXO4, MEF2D, MARCHF2, MDH2, ACOT8, DENND4B, HSD17B10, PTP4A3, ST6GALNAC4, RGL2, PRX,
SOX18, CHLSN, SIRT3, CSDC2, ANKRD9, ZNF853, DCTN3, PIGT, EIF3K, RPS19BP1, NDUFAF3, SH2B1, SPRYD3, FAM89B, METTL26, CLUH, LIMS2, WFS1, ISOC2, GNA11, TNIP1, MSRA, IFRD2, MRPL43, SLC25A42,
NDUFS3, TST, RABEP2, SDHAF1, SCAND1, CDK11B, REX1BD, ECH1, SF3B5, ASPSCR1, SELENOW, C19orf53, SURF1, HEXD, SMG5, HAPLN2, ULK3, MRM1, ASB13, NUCB1, DDT, HIP1R, SNAPIN, NDUFAF8, PTPA,
RANGRF, UBALD1, LRP3, NINJ1, MRPS12, MRPL16, NAXD, CCDC85B, ACOT2, CHMP2A, PPP1R13L, PLPP7, PTPRCAP, REPIN1, SGCA, POLD2, KCTD2, INPP5K, B3GALT4, RHOD, CDC34, CTBP1, C8orf82, AVPR2, ZNF511
